MOG-G-CCM
Homo sapiens, Harmonizome dataset COSMIC Cell Line Gene CNV Profiles

disease: astrocytoma, anaplastic (Cell Line Ontology, CLO_0007817)

Set type: cell line
Association: gene-cell line associations by copy number variation of gene across cell lines
Measurement: copy number variation by microarray

Low copy number (5):
TMPRSS9, DLGAP2, ERICH1, MYOM2, FFAR3
